Organism: Bos taurus
Source: Gene Ontology annotations
Aspect: biological process
Evidence codes: IBA biological aspect of ancestor; IEA electronic annotation; IMP mutant phenotype

Genes annotated directly (1):
- MOCOS (molybdenum cofactor sulfurase): involved in, IMP PMID:10801779; IBA; IEA

Further genes annotated to more specific terms (5):
A0ABI0NS77, GPHN, MOCS1, MOCS2, MOCS3

GO term: molybdopterin cofactor metabolic process
The chemical reactions and pathways involving the molybdopterin cofactor (Moco), essential for the catalytic activity of some enzymes, e.g. sulfite oxidase, xanthine dehydrogenase, and aldehyde oxidase. The cofactor consists of a mononuclear molybdenum (Mo-molybdopterin) or tungsten ion (W-molybdopterin) coordinated by one or two molybdopterin ligands.
Identifier: GO:0043545
Synonyms: Moco metabolic process; Moco metabolism; molybdopterin cofactor metabolism
Parent terms: is a organophosphate metabolic process; is a prosthetic group metabolic process
Child terms with annotated genes: Mo-molybdopterin cofactor metabolic process (6); molybdopterin cofactor biosynthetic process (6)
